Regulon: HDG1 binding targets (part 2 of 2)
Species: Arabidopsis thaliana
Database: Plant Cistrome DAP-seq (O'Malley et al. 2016)
Family: Homeobox
Product: homeodomain GLABROUS 1
GEO sample: GSM1925374
Assay: DAP-seq on native, methylated leaf genomic DNA
Peaks: 11647
Target rule: peak summit from 1,000 bp upstream to 200 bp downstream of the gene start

Genes with a peak near their start, continued:
AT1G35614, AT1G30130, NSP4, AT1G70790, AT1G80380, AT4G29520, AT2G38600, AT1G75717, AT5G62360, AT1G50020, VSR4, UCL1, AT1G15600, AT1G74490, AT3G05727, RTFL2, HAM2, AT1G57830, CRF2, AT5G26770, UCP3, GDI2, IDD11, AT1G77520, NPSN11,
AT4G22560, AT5G47180, AT1G47300, AT5G43870, AT1G28007, AT4G23370, AT3G60200, AT3G01740, AT1G51805, CYP96A8, AtHB23, CUL2, AT5G26090, AT3G06142, AT5G66710, AT4G39700, TT8, AT3G23850, AT2G24755, AT4G33400, TPPF, MIR156a, BLH5, CRLK1, AT5G17233,
GulLO5, AT2G31432, PUM10, AT3G02160, AT3G49980, AT2G19410, AT1G77992, DRT100, TTL1, AT5G41280, AT5G13400, AT2G18720, MPK16, AT2G16860, AT2G32820, AT1G68270, AT2G39640, AT2G32750, AT1G27240, AT2G37610, 5PTASE13, AT5G51105, LUP5, AT3G49115, PVA12,
AT2G19650, AT5G53600, VIM4, SEC, AT1G70680, NiaP, AT1G23201, OEP37, LRX3, AGT2, AT1G80450, AT4G15120, PTB3, KAB1, AGP4, AT3G06620, AT1G08760, AT2G42990, AT5G66220, UGT85A7, SRFR1, AT3G24420, AT3G61480, AT3G22700, AT2G35970,
AT4G28940, AT5G58495, DRB2, ATMDAR2, AT1G15010, AT5G38270, CYP86C1, CRC, AT1G56270, AT3G20870, CYP71B19, AT1G20823, AT2G46160, AT4G29103, NST1, AT5G13500, AT3G54200, AT5G50410, AT3G16990, AT3G05860, GDU3, AT4G26390, AT5G18920, AT3G14540, UMAMIT45,
PEX12, AT3G30840, AT4G22860, AT1G12570, AT3G50590, PPCK2, AT3G56610, CYP82C4, AT2G20595, AT1G50740, AT4G09860, AT2G23300, AT5G07571, REV, AT1G14470, GulLO4, AT4G02340, AGL54, BSU1, AT3G07340, OVA6, PERK9, AT3G21310, SUN1, OCT6,
BLT, AT5G54145, MUM4, ORP4A, AT1G43580, AT1G49960, AT4G14930, AT2G41090, ILP1, AT5G02360, AT5G56200, TRN2, AT3G25670, AT5G24190, AT4G29630, AT1G72700, AT1G10682, ckl12, AT5G44380, AT1G72240, KAT3, AT3G58300, AT3G19895, AT4G08640, AT2G02620,
LAG13, AT5G64820, AT1G43610, ATCRT1, PDIL1-3, AT4G02690, FLA7, AT3G14560, AT5G41140, AT1G19710, AT3G60647, PTI1-4, SRC2, AT2G24360, AT1G51840, HXK2, RKD1, AT5G45560, AT4G37225, AT2G01023, IDD2, AT4G10150, AT3G27800, AT3G54925, AT3G55720,
AT2G17760, MAC3B, PNG1, AT5G63710, CSY3, AT2G47530, AT4G12210, AT4G01910, AT1G31175, LPAT4, AT3G26910, AT5G58412, AT1G14430, AT5G47480, AT3G13227, AT1G76070, AT3G13560, AT2G41170, CYP71B9, AT3G44160, AT3G55672, PMEI2, ACA.l, AT4G08460, AT5G35100,
AT1G13940, MES18, AT1G19230, PAF2, WRKY10, AT2G45720, ACP2, COBL6, AT4G29033, AT3G32904, AT5G01200, GTC2, LAC5, UGD3, AT1G20250, AT3G58760, CYP86A4, SBT4.13, AT4G26965, AT1G14020, VTE5, CKX7, RPN1B, AGL16, HMGS,
AT3G43120, AT2G46535, AT5G12120, AT2G22760, AT3G48760, AT4G18540, AT3G62070, MEO, AT5G60964, AT5G41720, SD2-5, ASL15, AT3G16850, AT1G34020, AT4G06688, AT3G10585, AT4G15056, NF-YA6, AT5G16110, ERF4, AT4G39630, AT3G47030, AT4G16442, DEK1, AT1G45403,
AT4G08250, SPT1, AT3G15530, AT2G36571, AT1G02410, AT3G14220, DELTA-VPE, AT3G32980, CSLA11, AT2G28810, KCS13, IAA33, AT5G07870, PRT6, G-TMT, AT3G17560, AT2G21420, RbcX1, SK14, AT5G13810, AT1G11010, LEJ2, EXPB2, PUP18, NPC2,
AT1G28135, GTR2, AT5G40600, AT5G25420, AT3G27570, AT2G16930, VIM2, AT2G30810, AT1G13610, AT5G19640, LCR19, LBD9, AT2G28450, AT5G66815, AT1G50220, PFN2, AT1G16515, AT1G12500, AT1G17940, AT2G31271, AT5G37070, AT2G38010, AT5G56460, AT3G07940, PHT1;4,
AT1G23130, AT1G17350, SRS4, AT5G04860, PTR5, PGLCT, AT1G04200, KT2, AT2G01690, AT1G51830, MEF29, ALB3, EXO70H3, AT5G53500, BAG2, AT1G67360, AT3G49300, AT1G33750, AT4G01915, AT3G46890, AT5G51030, ICK3, AT1G23350, AT1G44940, HHP4,
ICK5, CKI1, AT2G40260, PUB8, AT5G53730, AT5G54200, ADH1, AT2G46493, AT2G25052, CPK27, AT5G39230, AT5G10160, FLS5, AT1G11100, AT5G64880, AT4G17950, AT5G39080, cpHsc70-2, AT5G22270, RPA70D, ALF5, AT1G11210, AT1G55830, AT1G47730, AT3G45070,
MLP43, GulLO7, AT5G59350, BCA4, BME3, FIB4, UGT73B4, STK, VAMP725, SOS5, AT3G32036, AT5G59100, TRN1, AT4G36770, AT1G48195, AT3G05950, AT2G17442, AT2G28710, AT5G05790, LHY, AT4G21366, PATL1, ML5, AT1G01471, AT1G50690,
AT5G17720, SUS1, AT1G26795, AT4G04630, AT3G08530, TPS14, SKU5, AT5G60680, AT1G15002, Tudor1, AT1G19968, AT3G28370, MLP31, BGAL9, LEC1, ENH1, AT2G13150, AT5G02550, AT1G71110, AT1G14580, JAZ3, BZIP61, AT1G77682, AT1G58420, AT5G62780,
HIT3, AT3G62570, AT1G56242, AT5G51380, PRT1, AT3G62110, AT5G59385, AT1G24530, AT1G29600, AT3G56270, AT2G31420, AT1G51120, AAE12, AT5G01595, AT1G27210, AT5G44710, CYP705A5, AT3G17550, MIR839, AT5G59770, AT5G11650, NAS4, AT3G13590, MAPKKK21, AT1G02700,
PROPEP2, AT4G37445, AT5G35370, MIR390b, AT2G28080, AT2G29360, AT4G05160, AT1G58265, AT2G29510, ERF-1, AT5G54400, AT4G22758, AGK2, AT4G14746, AT4G04985, NHL25, MYB99, TTL4, AT1G53050, AT1G18470, DIN10, AT5G44860, AT1G68185, AT1G53290, NAC1,
AT1G78860, AT4G39840, AT1G78030, NRT1.5, AT3G24490, AT5G01075, AT5G08390, AT2G05060, AT4G32390, SCRL19, LRB3, AT5G65360, AT4G28440, MIR172b, YKT61, IRX14, AT4G36268, TBL15, AT2G41380, AT5G65480, AT1G69890, AT1G17080, AT3G19400, OST1, AT2G05220,
AT3G62900, RPL3B, AT1G68680, TFIIB, CYP90D1, MYB305, AT1G73200, MPK19, DGK7, AT5G53100, AT2G45530, AT2G29340, AT4G22214, AP19, RTFL21, AGP20, AT2G01480, UBC32, EDA40, AT1G56150, PEL3, AT5G15320, PS2, AT4G32440, AT5G23710,
EGL3, AT2G30600, AT5G50230, RGXT1, AT5G66370, AT1G79660, AT1G51810, AT3G03270, AT3G46840, AT5G35610, AT4G36970, AT3G49350, AT3G61200, AT3G03870, AT5G59390, AT4G02190, UBC4, RKD3, AT2G38510, ETC1, AT3G13670, SRF8, TSL, LBD19, CESA2,
NG1, AT5G61560, AT2G47340, AT2G40440, TRFL1, AGL86, MES3, CSLD6, AT3G05905, DRM3, FLA5, AT3G21960, AT2G46040, COPT1, AT2G40910, CAX2, AT2G03980, AT5G15750, MDAR4, AT3G49040, PIMT2, AT4G23895, SNRK2.5, SKIP2, LCR45,
AT5G56850, AT1G75388, AT4G39560, HSFA6B, AT2G25520, AT2G31370, AT5G49410, CDC45, TOPP5, AT5G19120, AT5G37000, AT1G69420, AT1G33290, AR791, MGT1, AT3G28790, SNL4, AT1G29880, GDPD2, AT3G61920, AT2G35765, ORP1C, AT1G80540, AT5G27880, AT3G14390,
TUA5, AT3G12910, AT4G13990, AT1G13607, TRM19, AT1G05370, ROPGEF1, AT4G36510, PDF2, AT2G38970, HDG3, AT2G30940, MIR167c, RTFL12, AT3G49820, AT2G22802, CDT1A, AT3G46850, EXPA9, WRKY54, CPK4, AT4G34950, UBC3, ANNAT4, AT3G21770,
AT5G67390, XPO1A, SAG29, AT1G45150, RR12, AAP6, AT1G34770, AT1G74150, CM1, AT3G61960, AT2G33815, AT3G62220, PRSL1, GSTF5, AT4G25410, AT2G06040, AT2G42470, AT4G32342, AT4G16220, AT4G26460, PK1B, SUVR2, AT5G03610, AT1G42525, AT5G52750,
SAC51, AT5G54410, AT4G14730, GATL2, AT2G14710, AT3G14075, AT3G26800, AR192, AT1G47670, BGAL4, LCR40, MYB96, AT5G64090, bHLH38, CML42, RHA2A, WRKY46, AT1G78560, AT5G05280, KOM, AT4G31140, AT3G25700, AT3G55566, ACT9, AT1G05790,
AT2G44250, AT1G61060, AT5G41580, ACA11, GASA3, AT5G18500, AT4G22120, HB21, MAPKKK19, AT4G15060, AT5G40000, AT4G10360, AT3G50695, AT4G10220, AT1G71980, AOP1, AT5G04460, AT3G27290, AT1G51480, AT5G48460, LSH3, SS2, AT3G17140, WSIP2, CRF3,
AT2G03310, ARI9, VHA-A2, AT1G45163, AT1G04990, VPS28-2, AT4G02715, IPT7, AT1G35630, TRFL9, AT1G13040, AT1G11380, CDPK9, LRX2, AT5G58510, AT5G63250, HIR1, LCR39, AT4G10210, AT5G45310, AT1G76670, AT3G24790, AGL96, AT2G36026, AT5G38090,
CAT6, SIGE, AT1G15640, WRKY60, APC11, TBL34, IOS1, AT4G28240, AT5G35460, ATPMEPCRC, TPS8, AT3G27210, AT2G27385, AT1G50140, AT1G59910, BRCC36A, AT4G25040, DHS1, AUX1, PIL6, AT5G10190, AT4G13040, AT4G29310, AT2G36290, AT4G29590,
AT1G01800, AT3G09980, D6PK, AT4G24340, AT4G39838, CYP96A3, CYCD3;2, AT4G13580, TRM21, bZIP44, AT5G45690, MYB73, AT5G37790, AT3G28330, BRL3, AT3G53040, AT5G39493, AT3G17120, AT1G36030, EMB3114, AT1G04295, AT4G36790, DND1, AT1G65000, GSL8,
AT5G35510, RHB1A, ABCG38, LCR32, CYS2, AT5G03920, AT1G77610, SCO3, HB30, PSY, AT4G15040, AT2G32360, AT3G13000, AT4G34600, AT4G36960, HYP1, AT4G00905, AAP1, AT5G37740, ASHH4, C/VIF1, AT3G51010, PLT1, CDF3, AT5G56390,
AT3G23180, CIPK18, AT1G23780, TRB1, AT2G14060, AT1G18390, AT5G24890, ICK6, AT3G17340, AT2G19240, AT4G10620, SCRL26, CAD1, AT1G43330, ROPGEF4, HTA7, AT1G72090, KAN, AT3G26720, EXO70H7, AT5G45960, ABCG23, AT5G38940, AT4G30540, AT5G25415,
AT1G68730, AT3G25270, AT5G65370, AT4G30400, AT5G67340, AT3G55573, AT1G08985, AT1G72350, AT5G01860, AT5G11420, AT5G48660, AT1G05280, CRP4, URO, ACR1, SUC2, AT1G61670, VAR1, AT1G76110, AT1G79060, AT5G51410, AT1G11780, COBL1, AT2G04100, AT5G56350,
CBL8, AT2G43320, AT3G02100, YUC4, AT5G42203, AT2G21210, AT2G26230, AT5G14290, AT5G01800, CYP71B30P, AT1G22420, AT1G13680, FAH1, MTM2, AT5G64600, AT3G30580, AT4G29240, AT2G46662, AT1G13230, AT3G19370, HA11, AT4G23493, AT4G13968, PTR4, AT3G09950,
AT3G59680, EIF2 BETA, AT3G59170, AT1G01830, AT1G35461, AT3G01690, J11, CLH1, AT4G22770, HYD1, ZFN2, PWD, AT1G62975, AT2G28540, HSP17.6II, AT-HSFB2B, AT3G60730, AT1G47820, AT1G74320, MYB102, AGL103, AT1G18950, AGP1, AT5G26670, AT4G33710,
AT4G08990, AT5G21940, HBP1, AT5G41614, THI1, AT4G13060, EMB3135, CCD7, AT1G69100, AT5G16040, AT2G30032, AT5G61620, AT5G19830, AT4G36560, AT4G28840, HLS1, MIR404, AT3G26450, AT1G67050, RPA1A, CYT1, ABCC11, MYC4, PERK13, G4,
AT4G17080, AT1G68250, CBF1, AT4G03811, VPS41, AT1G77800, RGTA2, AT4G19740, AT5G48790, LCD, SVL1, AT4G01020, BGLU46, SRF5, ECT5, THIC, AT3G15250, AT3G01230, SFH3, AT3G52550, AT1G01170, AT3G13370, RPL15, AT4G19440, GSTU7,
LCR7, TGA1, AT2G14070, AT2G24205, AT4G38860, AT5G47050, AT5G47350, AT3G25910, AT2G31040, AT4G19420, HSP17.4, AT1G72410, AT3G03700, AT5G17660, AT5G57670, AT5G02570, RR21, AT1G34520, AT3G43180, AT2G15260, AT2G47280, FAR8, LOH2, AT1G55270, AT1G79150,
AT5G03510, AGL92, ABIL3, AT5G48270, EXPA2, AT4G09930, MIRO3, AT1G08800, CHX24, AT2G22060, AT3G30247, SCRL11, AT2G47380, AT5G06330, TBL14, AT3G45950, AT4G18260, NPH4, p24delta5, AT1G49980, AT2G19010, AT1G48100, BSMT1, CARB, AT5G38314,
TCL1, AGL78, AT1G02960, AT3G10970, AT3G50140, AT1G05925, AT1G72880, NUDT17, EDS5, AT5G02970, AT3G21940, DGS1, CAD3, AT1G62870, AT3G07670, AT4G00390, AT3G14380, AT1G70050, MYB65, UGT72E3, WAVE5, AT1G54500, AT2G32415, AT2G24880, BGLU21,
AT1G52190, AT5G02350, EXP3, AT5G20110, CYP708A2, RABG3d, AT1G42430, AT3G58000, AT5G27330, AT3G25660, NF-YA1, AT4G34810, AT1G10350, AT5G06180, AT2G33620, GSL05, AT4G17975, AT5G05113, AT3G56590, AT2G40980, AT5G24390, AT1G76210, AT1G50720, AT5G25520, AT5G45350,
ATSYTF, EXO70D1, AT4G26470, AT1G52100, AT1G01990, AT2G23690, MEE23, AK-HSDH II, MYB95, NPR3, AT1G12340, AT4G26055, CIPK22, AT1G04000, AT4G15930, MYB42, AT4G18950, AT1G52360, BUB3.2, PP2-A7, AT2G35070, AT4G26240, AT2G39851, AT5G60760, AT4G32340,
CSY2, AT5G26840, AT5G50840, AT2G32275, AT3G61550, AT5G61720, AT3G01880, AT5G25930, AT5G22560, PAS2, AT5G53590, AT2G30460, AT1G09580, AT2G22530, AT4G18395, FVE, AKR4C10, AT1G28080, CPN60A, AT1G56553, IBS1, CYCA2;3, AT3G60110, SCAMP5, AT5G17080,
RHL2, CYP94C1, AT2G33630, AT3G59850, AFP1, AT3G55650, AT2G02730, AT1G50603, RKD4, HDA7, NAM, AT1G11112, RBOHB, ADPG1, FRS10, APG9, AT1G44960, BPEp, PIF4, AT1G50790, AT1G80910, AT5G14790, SVL4, AT3G14240, SYP52,
AL6, AT1G48800, AT1G68390, CYCH;1, EPF2, AT3G59480, AT4G20930, AT5G42567, AT4G25170, BTS, PERK1, SK 11, AT2G25920, AT3G25280, AT3G61826, PIF3, ATHB-15, AT4G16560, AT5G25270, AT3G24250, AT3G21620, AT2G14390, AT5G59410, BIP3, UVR8,
AT1G67280, PP2-B11, AT5G10150, SCPL32, AT5G38790, AT5G18840, TRM26, AT2G03505, AT3G44710, PAL4, AT2G38500, CAT3, TPR3, AT1G77530, FH8, EOL1, AT3G48237, HEMA1, AT1G53635, AT4G21580, AT2G33710, AT4G08910, AT1G02770, AT1G04230, CPK25,
AT3G11390, AT4G29570, AT4G19530, AT4G10700, XYP2, AT5G06770, LysoPL2, MKP1, E12A11, CYP706A3, AT3G09960, AT5G51080, Y14, AT2G39390, MIR171b, PPC1, PDE338, SRF7, NET4B, AT5G45990, AT5G41761, LCR13, TOM6, ALMT9, F8H,
AT4G26180, AT2G15670, ACR3, AT5G35603, AT4G19430, CLE20, AT2G42930, RGF9, ARF9, AT1G15400, CALS1, TBL23, AT4G33700, APRR2, AT5G19590, AT1G49050, MYB118, AT3G61310, AT1G20240, AT2G11462, MYB66, CDF2, RABA5b, AT5G41350, AT1G79160,
AT5G67620, AT1G11300, AT5G43710, AT2G36780, MLO4, RSH2, AT3G16510, ACT2, AT4G04960, AT5G44390, PNM1, AT3G58860, CIP4.1, AT5G45275, AT5G23212, AT5G25510, MYB34, AT1G66852, AT3G21450, PUM7, AT5G18610, YSL6, SPL5, AT1G12460, AT1G54440,
AT3G61947, AT3G24513, AT4G26030, AT5G54460, ORP4C, AT1G59550, AT2G40995, GRF11, AT5G56480, OPT8, AT5G65560, LAC2, APK, AT5G38730, AT4G39820, AT5G60710, DEG10, AT1G30920, AT5G55055, AT2G27930, ETR2, AT3G07190, AT1G06148, AT5G01280, AT5G64590,
UBC31, AT5G56975, RAB7A, BBD1, CRK19, AT1G54420, AT1G70900, MSI3, SDD1, AT4G01455, BRC1, AT2G26440, AT2G46930, DGK1, AT1G23790, GolS4, AT3G57680, HSD2, TBL3, AT1G22060, AT1G04330, CRK39, AT4G27290, FMO GS-OX2, AT3G15080,
WIN2, AT2G19360, AT3G20490, AT3G60580, WIH1, ORP1B, AMP1, AT5G40620, WRKY40, AT4G33820, AT2G30615, AT1G02210, AT5G47940, AT3G11130, AT2G43880, AT1G21530, RAN4, PRMT4A, YAB5, EMB2743, AT1G71450, WRKY47, AT1G53640, AT4G29600, CDC2,
AT1G66090, GBF1, PROPEP6, VATG3, AT5G01090, AT5G18550, AT1G09310, MSL10, AT5G52840, PUB54, AT4G13180, AT3G50810, AT4G39600, RPN12b, FLA15, AT4G18422, AT5G52650, AT3G17250, PDF1A, AT1G05410, AT2G20605, AT1G01073, AT3G53080, AT5G16240, AT2G22930,
AGO5, AT3G45955, 4CL1, AT1G33850, TNO1, AT5G55505, MYB72, AVP1, PAR1, TXR1, MYB76, LEA18, HEMA2, GPT1, AT2G28490, AT5G22310, BRG3, ISA1, AT1G55550, AT5G36130, AT2G01820, AT1G09794, AT5G39120, AT2G38000, AT1G77580,
SRO4, LACS3, AT3G62350, AT3G44950, AT5G02890, AT3G12100, AT4G31340, AT2G39870, AT3G27150, AT4G15450, GH9B17, AT2G31050, AT1G62790, FAR6, AT1G75900, OFP15, NGA2, BGLU5, YSL3, AT4G35840, AT3G50180, AT4G03030, AT5G25040, AT5G04520, DREB2B,
AT5G44680, AGF2, ARO1, AT3G29760, AT1G51030, AT5G41290, AT4G07965, AT4G13190, TBL41, AT5G20050, AT4G17020, PSRP3/1, AT1G02080, CRR22, AT3G03990, AT5G03930, AT3G04250, GATA26, AT3G05220, AGL21, CYP77A4, AT1G45207, AT1G08580, AT5G50740, AT3G59290,
AT5G38710, NF-YA5, AT4G10200, RPSAb, AT5G23430, AT1G73630, AT3G26920, TTG2, AT5G47160, AT2G29620, AT1G21440, AT1G48405, AT3G05000, PFS2, AT5G65040, AT5G19480, AT2G46050, AT3G29375, emb1441, AT1G55045, AT2G15770, AT2G38830, AT1G57590, AT2G47960, AT1G53430,
AT3G57160, AT4G36032, PBB1, AT3G12830, ESC, GAUT15, AT5G62770, CEST, BMY3, AT3G13210, AT5G55040, VLN4, PAP18, AT3G51200, AT1G51080, AT1G02405, chr31, AT1G43980, AT3G59250, AT1G30260, CERK1, AT1G70740, AT1G33780, AT2G38790, SEOR1,
AT5G53410, AT3G61900, AT2G32190, AT2G25500, AT2G20080, HSD6, AT1G21695, HSP101, AT1G63300, PAPS3, ROPGEF5, AT4G35165, AtMYB103, AT4G16140, AT3G10116, AT1G71691, AGG3, AT4G13110, CLE12, AT1G77770, XLG3, AT1G33020, MUB6, AT3G45248, KAN3,
VAB3, AT5G16590, LIG6, LSM1B, PMD2, ATCSLB05, AT2G20465, AT4G00290, AT5G65470, HIK, AT3G58800, AT3G06000, AT1G78060, SAG21, ECA4, AT1G15270, AT3G45620, PIRL4, AT3G03230, POP2, TPS4, ALDH10A9, AT2G44175, AT4G27480, AT4G29650,
AT5G25410, ZW2, AT1G17010, AT5G56990, AT1G43320, AT2G35540, AT4G31470, PCK2, AT1G59880, AT1G20600, PSK1, WRKY72, AT4G13575, AT4G19500, AT5G10050, AT5G02230, AT1G64380, SOB3, DUF5, AT3G16970, AGO7, XRCC4, AT3G22910, AT1G64420, OPT2,
AT1G23970, AT4G13495, AT5G48700, SYP132, AT1G72420, AT2G26190, AT1G31319, ABCG19, ESL1, AT1G79170, NHL3, AT1G05805, AT1G15120, HVA22F, AT3G20460, ABIL4, AT4G08263, AT4G22510, AT1G12064, AT4G24644, SCE1, UBP15, AT2G17000, AT2G43580, AT5G60553,
AT2G41233, AT3G45560, ARL1, CAM2, PP2-B4, NTMC2T4, HB-3, PUM22, AT3G27325, WRKY53, AT3G08990, AT5G07152, BRD4, AT2G33640, AT2G46787, AT5G10770, RWA2, AT2G31690, AT5G53490, CVP2, AT3G52920, CYP71B26, CCR1, AT5G53588, AT4G04953,
AT4G32350, ATPK7, AT3G05830, AT5G37840, NF-YC9, AT3G21540, AT5G46900, AT5G19250, AT3G56310, AT1G11020, AT1G65560, UMAMIT46, Cand3, AT1G66940, AT4G00130, STI, AT1G78470, PLT2, AT3G50620, AT2G30190, AtS40-3, CLA1, AT1G03106, GEX1, MEK1,
PP5.2, CID9, AT3G06760, MYB54, ALA3, GDU4, NS1, AT1G05520, CAN, AT5G66440, AT1G11540, CYP82C2, AT2G04300, AT1G67060, AT3G25680, AT3G06770, PUB17, AT5G65340, AT5G14690, GLN1.3, AT1G62305, AT1G80510, SPPL1, MIR163, AT2G46520,
AT2G16505, AT2G30000, AT5G24000, SIGC, AT4G09630, SOT7, SUP, INT1, AT1G72590, AT4G26060, AT1G30440, AT1G77940, AT1G03230, AT1G52855, AT2G20597, AT5G28824, AT4G16807, RTE1, TET13, AKR4C8, AT3G56520, CNBT1, AT1G78460, PXN, MBD13,
ATERDJ3A, SCN1, RTFL1, AT4G30020, DUF6, AT5G57610, HGL1, emb1345, BST1, RALFL10, AT5G03120, LUL4, BAM2, AT5G19580, AT1G23040, AT3G13594, AT3G15720, AT5G35375, AT5G02960, AT1G13195, AT1G11655, WES1, AT5G43190, AT3G55020, RAN1,
AT4G22640, AT4G19110, AT5G17830, IWS2, AT2G25640, AT3G29791, AT4G23670, AT1G17090, PYL2, ABCG11, MEE60, AT5G64030, WDL1, AT5G07260, AT3G01870, TAR1, AT2G32795, SVB, AT4G39970, AT5G41300, AT4G29035, AT5G22620, AT1G19170, AT5G41620, AT2G25625,
AT4G04200, AT3G59890, RBE, AT2G23110, MIR167a, AT4G12820, ARPN, AT59, CYP78A6, AT1G56230, INVH, GLYI8, AT1G01300, AT2G18490, CSLB06, PDF2.5, MIS12, AT1G55260, GMI1, AT3G48205, AT5G58830, AT5G11220, AT4G10112, AT1G47786, AT3G59068,
AT3G13480, AT4G12825, AT1G52860, ATGA2OX3, XTH1, AT5G17070, AT5G08139, AT3G17265, CAD9, AT2G30300, AT4G38870, AT1G09280, BBX15, AT1G31690, LCR58, EXLA3, RD19, ENODL4, SNRK2.7, PPC4, AT1G72810, AT5G03710, WNK8, RHM1, AT3G01325,
AT1G19835, BBX28, AT5G25030, AT1G75420, AT5G01734, AT5G50060, AT5G23510, ATERDJ3B, PPI2, AT3G02290, AT4G00300, BAM4, AT5G50860, AT5G55900, AT1G18850, AT2G36440, ANNAT7, AT2G13690, AT2G22940, AT2G01610, AT3G53402, EIF3A, STY2, AT5G39540, AT4G31805,
AT5G61830, WAG2, AT5G35180, AT5G62200, SRT1, AT1G60010, AT5G55410, AT3G32180, AT1G16520, AT4G22750, AT2G39210, ALD1, AT1G12160, UBC22, RALFL27, PRR7, AT4G34419, AHL1, AT1G49900, AT1G49790, AT3G58130, AT3G07950, AT4G02910, AT5G60945, AT5G62560,
HPL1, ckl8, AT3G28900, AT2G28690, AT5G39380, AT4G22900, AT1G24256, ENP, TIR1, BAM1, LCR37, AT5G42146, FBA6, AT1G11110, AT4G37860, AT3G14960, AT1G24310, AT1G58400, AT3G50560, AT4G21895, GRP-3, AT1G54650, BGLU45, AT5G24320, MIR159b,
AT2G38544, AT3G61829, AT5G24200, CYP72A9, AT4G09300, AT3G07870, AT1G11593, AT1G35830, AT2G24950, AT3G16160, AT3G48346, TBP2, AT3G13040, LBD4, TMM, AT3G06460, AT1G04280, SCRM2, AT2G41312, CYP79A3P, AT3G56230, AT3G46570, AT4G02540, AT2G26120, AT1G61930,
MEE47, AT2G45520, UGT80B1, AT3G29034, DDF1, AT2G43445, STP4, AT1G29785, TBL8, AT1G13030, AT1G62480, FEZ, WOX1, EXPA6, HST, BIM1, JAL34, AT3G48240, MYB56, CDG1, ATATH8, ML2, AT5G11900, AT3G60650, SAMTL,
AT1G14010, AT3G62060, EDS16, AT5G01760, AT5G42591, AT4G17810, AT2G39980, EIL1, AT1G51440, DML3, ARV1, AT3G29152, AGP18, RECQL2, AT1G78230, LCR61, AT2G24140, AT1G60200, AT1G64840, MIR407, AT3G08680, AT3G45580, AT3G27390, AUF2, scpl44,
PDE149, AT3G16900, NF-YB10, AT1G67820, SFC, SMT2, AT4G21500, AT1G04171, AT5G50350, AT4G12490, CYP71B37, WRKY18, AT2G03667, AT5G48900, AT2G40530, cPT4, AT5G05030, EIN3, POLH, KCS10, AT5G02540, AT1G14225, AT3G11385, AT5G45360, AT2G39020,
AT5G46080, THE1, AT5G44360, HB33, AT4G20830, DELTA-OAT, AT1G18820, AT5G46670, AT5G50801, AT5G33280, AT1G49580, UBP3, EDR2, AT4G29440, AT5G43920, AT1G16500, AT1G02074, PP2-A13, ATPMEPCRD, QRT2, BRS1, AT1G76520, AT5G55056, AT2G43210, AT1G21830,
SEP2, AT3G61320, AT4G02100, MAP70-2, CYP96A9, NPGR2, TBL24, ZIFL1, AT1G21520, PIP5K9, AT3G26610, LNG1, VTC5, UMAMIT32, AT2G47330, AT5G02170, ABCB19, AT5G38197, GRF8, PLDEPSILON, AT1G31670, AT3G15536, AT2G06090, CYP76C7, AT1G72510,
HTA11, PGL34, BGLU22, AT1G65486, AT5G49470, TFIIIA, AT3G62010, AT4G00315, AT3G28430, IAA30, TRM10, ABCB29, TT16, LRL1, AT2G40560, EMB2785, PMT1, AT4G39195, KLCR2, AT1G26290, AT1G09440, TPS04, AT3G22072, MLP168, AT3G26100,
AT5G09940, RPK2, AT1G04650, AT3G43110, AT3G15350, AT1G71020, BGAL11, AT2G28040, AT1G65907, AT2G42030, AT1G11620, AT1G48490, AT1G58310, AT4G35410, CDKE;1, AT2G38465, AT1G72080, AT4G02480, AT3G51290, AT3G24460, CESA5, B70, AT2G47480, LpxA, AT3G03828,
LPPbeta, LHCB2.1, AT3G13510, AT3G42180, ABIL1, AT5G38500, AT1G66080, AT1G43630, AT3G54880, MYB5, AT3G55590, AT2G28360, CYP71B22, AT1G13609, AT5G57815, AT5G38300, AT3G50150, RAP2.10, AT3G43910, AT3G17160, AT4G34800, AT3G19055, GDH2, FUR1, AT4G10870,
AT2G29800, AT4G11000, AT2G23780, FLC, AT3G52700, AT1G76010, AT5G14430, DLAH, CYP97B3, AT5G59020, CHX6A, AT5G63135, AT5G45095, ACS4, AT3G05980, AT1G73110, AT5G37030, IIL1, AT2G22160, AT3G26050, AT1G01400, AT3G09830, AT5G66590, AT3G57280, AT4G28000,
ABCC12, AT1G01710, PUP4, AT5G49210, UGT84A1, AT2G05590, AT2G34890, AT5G44000, AT1G50650, AT2G26882, AT1G76620, AT3G45555, AT3G06990, AT4G08555, APT2, AT5G17470, MIR395c, AT3G42660, AT3G23750, GA2OX8, AT5G14480, AT1G51210, AT3G15520, AT2G02870, NADP-ME3,
PLDGAMMA3, AT4G23000, BEH2, AT3G61500, EXPB6, RIN13, ABCG21, AT1G16930, SQE3, AT5G64250, AT2G29870, AT5G16140, AT5G06050, AT5G17010, AT2G31100, AT5G17670, AT5G48110, AT2G39300, AT2G05910, IDH-IV, AUD1, UNE12, AT1G12855, AT5G42690, AT5G45480,
AT3G23870, AT4G00124, CNGC18, MYB6, CAD2, FUT9, AT5G16730, VFB3, AT1G26460, CYP86A2, AT1G64625, CYP79C1, AT3G52870, SIS3, EMS1, MC5, AT5G23460, AT2G18196, MIR159c, AT3G57960, AT5G13830, NRT1:2, AT5G51812, AT1G20370, AT4G19200,
PK3, AT5G16230, AT4G26960, AT5G24316, MLP34, AT2G33360, AT2G15320, WRKY24, AT5G54630, AT2G43800, CIPK7, AT2G45710, AT3G29800, AT1G03890, AT1G76065, AT3G05470, AT1G14230, AT2G23520, AT3G47480, AT5G60090, PUX1, ATMS1, AT5G14210, AT1G08900, AT3G48490,
AT4G33905, MYB1, ZCF61, ASG5, AT3G45673, AT1G11592, AT2G21300, CRY1, EIR1, AT1G73600, AT3G25210, AT1G61180, HB-7, AT5G66817, AT5G47210, AT4G13360, AT2G26680, AT5G54420, CYCD5;1, KT1, GS2, TRX3, NIG, EDA2, AT5G16680,
AT1G76980, SCA3, AT4G29020, IQD1, AT4G12290, AT4G38040, AT3G61723, IQD19, AT5G13310, CYP714A1, DRNL, AT4G32640, AGP24, AT4G31480, EXPA21, AT3G51150, EDA18, AOS, CYP708A3, LINC1, UMAMIT3, AT5G65660, NdhS, AT1G68600, FSD2,
AT5G13780
